# Elevated expression in Papillary tip epithelial cells (cell type)

Organism: Homo sapiens
Source: Human Protein Atlas

Genes (576):
- A4GALT (alpha 1,4-galactosyltransferase (P1PK blood group)): (cell type enhanced, 47.1 nCPM)
- ABCC1: (cell type enhanced, 73.9 nCPM)
- ABCC3: (cell type enhanced, 262.4 nCPM)
- ABO (ABO, alpha 1-3-N-acetylgalactosaminyltransferase and alpha 1-3-galactosyltransferase): (cell type enhanced, 112.5 nCPM)
- AC011043.1: (cell type enhanced, 9.8 nCPM)
- ACACA: (cell type enhanced, 198.4 nCPM)
- ACER2 (alkaline ceramidase 2): (cell type enhanced, 771.3 nCPM)
- ACOXL (acyl-CoA oxidase like): (cell type enhanced, 256.2 nCPM)
- ACTN4: (cell type enhanced, 279.2 nCPM)
- ADAMTS13: (cell type enhanced, 6.7 nCPM)
- ADGRF1: (cell type enhanced, 221.2 nCPM)
- ADGRG6: (cell type enhanced, 224.3 nCPM)
- ADHFE1: (cell type enhanced, 20.2 nCPM)
- AGAP5: (cell type enhanced, 8.4 nCPM)
- AGAP6: (cell type enhanced, 25.0 nCPM)
- AGMO: (cell type enhanced, 82.8 nCPM)
- AGPAT1: (cell type enhanced, 11.3 nCPM)
- AGRN: (cell type enhanced, 77.0 nCPM)
- AHR: (cell type enhanced, 224.9 nCPM)
- ALKBH6: (cell type enhanced, 4.6 nCPM)
- ALOX5: (group enriched, 131.7 nCPM)
- ANAPC10: (cell type enhanced, 44.3 nCPM)
- ANKFN1: (cell type enhanced, 177.8 nCPM)
- ANKRD45: (cell type enhanced, 2.4 nCPM)
- AP1S3 (adaptor related protein complex 1 subunit sigma 3): (cell type enhanced, 89.0 nCPM)
- APOO: (cell type enhanced, 273.4 nCPM)
- ARHGAP11A: (cell type enhanced, 2.0 nCPM)
- ARHGAP11B: (cell type enhanced, 9.3 nCPM)
- ARHGAP23: (cell type enhanced, 78.6 nCPM)
- ARHGAP27: (cell type enhanced, 37.8 nCPM)
- ARHGAP40: (cell type enhanced, 12.6 nCPM)
- ARHGEF5: (cell type enhanced, 8.8 nCPM)
- ARL14EPL: (cell type enhanced, 2.7 nCPM)
- ARL17A: (cell type enhanced, 35.6 nCPM)
- ARL17B (ARF like GTPase 17B): (cell type enhanced, 109.1 nCPM)
- ARMCX5: (group enriched, 5.5 nCPM)
- ARRDC1: (cell type enhanced, 57.1 nCPM)
- ASAP3: (cell type enhanced, 34.3 nCPM)
- ASF1B: (cell type enhanced, 2.0 nCPM)
- ATAT1 (alpha tubulin acetyltransferase 1): (cell type enhanced, 15.1 nCPM)
- ATF6B: (cell type enhanced, 29.7 nCPM)
- B3GALT4: (cell type enhanced, 14.6 nCPM)
- B3GALT5: (cell type enhanced, 68.8 nCPM)
- B3GNT3: (cell type enhanced, 60.6 nCPM)
- BAIAP2L1: (cell type enhanced, 425.5 nCPM)
- BCAP29: (cell type enhanced, 43.8 nCPM)
- BCAR1: (cell type enhanced, 29.0 nCPM)
- BCL2L14: (cell type enhanced, 37.0 nCPM)
- BDH1: (cell type enhanced, 31.7 nCPM)
- BFAR: (cell type enhanced, 23.7 nCPM)
- BMERB1: (cell type enhanced, 72.6 nCPM)
- BMP3: (cell type enhanced, 42.9 nCPM)
- BORCS5: (cell type enhanced, 34.1 nCPM)
- BORCS8-MEF2B: (group enriched, 3.5 nCPM)
- BTBD16: (cell type enhanced, 29.4 nCPM)
- BTBD7: (cell type enhanced, 134.8 nCPM)
- C17orf78: (cell type enhanced, 1.6 nCPM)
- C1GALT1C1: (cell type enhanced, 7.7 nCPM)
- C1RL: (cell type enhanced, 45.4 nCPM)
- C6orf47: (cell type enhanced, 4.4 nCPM)
- CACFD1: (cell type enhanced, 8.6 nCPM)
- CARD11: (cell type enhanced, 153.6 nCPM)
- CASP8AP2: (cell type enhanced, 35.9 nCPM)
- CATSPERB (catsper channel auxiliary subunit beta): (cell type enhanced, 103.2 nCPM)
- CBY3 (chibby family member 3): (cell type enhanced, 3.1 nCPM)
- CC2D1A: (cell type enhanced, 24.3 nCPM)
- CCDC125: (cell type enhanced, 58.0 nCPM)
- CCDC33: (cell type enhanced, 13.5 nCPM)
- CCDC71L: (cell type enhanced, 4.6 nCPM)
- CCR6: (cell type enhanced, 1.5 nCPM)
- CD96 (CD96 molecule): (cell type enhanced, 176.2 nCPM)
- CDC42: (cell type enhanced, 153.4 nCPM)
- CDC42EP2: (group enriched, 5.7 nCPM)
- CDC42EP5: (cell type enhanced, 34.5 nCPM)
- CDH16: (cell type enhanced, 38.5 nCPM)
- CDK3 (cyclin dependent kinase 3): (cell type enhanced, 6.7 nCPM)
- CDKL3: (cell type enhanced, 27.2 nCPM)
- CDR2 (cerebellar degeneration related protein 2): (cell type enhanced, 190.2 nCPM)
- CEP63: (cell type enhanced, 44.9 nCPM)
- CFH: (cell type enhanced, 99.0 nCPM)
- CHAD (chondroadherin): (cell type enhanced, 16.2 nCPM)
- CHRFAM7A: (group enriched, 3.5 nCPM)
- CHRNA7: (cell type enhanced, 16.0 nCPM)
- CHRNB1: (cell type enhanced, 3.6 nCPM)
- CHTF8: (cell type enhanced, 21.7 nCPM)
- CIDEB (cell death inducing DFFA like effector b): (cell type enhanced, 1.8 nCPM)
- CLDN23: (cell type enhanced, 4.4 nCPM)
- CLK2: (cell type enhanced, 14.0 nCPM)
- CNKSR3: (cell type enhanced, 79.3 nCPM)
- CNTNAP4: (cell type enhanced, 1.6 nCPM)
- COBLL1: (cell type enhanced, 1006.4 nCPM)
- COG5: (cell type enhanced, 207.7 nCPM)
- COL4A4: (cell type enhanced, 228.0 nCPM)
- COLEC10: (cell type enhanced, 22.8 nCPM)
- COQ8A: (cell type enhanced, 18.2 nCPM)
- CORO2A: (cell type enhanced, 146.8 nCPM)
- COX15: (cell type enhanced, 24.4 nCPM)
- CRELD1: (cell type enhanced, 22.3 nCPM)
- CRK: (cell type enhanced, 66.6 nCPM)
- CRLS1: (cell type enhanced, 39.2 nCPM)
- CRYBG1: (cell type enhanced, 565.0 nCPM)
- CTAGE1: (group enriched, 2.0 nCPM)
- CTNND1 (catenin delta 1): (cell type enhanced, 128.0 nCPM)
- CTTN: (cell type enhanced, 126.6 nCPM)
- CYP24A1: (cell type enhanced, 87.7 nCPM)
- CYP27C1: (cell type enhanced, 14.2 nCPM)
- CYP4B1: (cell type enhanced, 120.7 nCPM)
- CYP4F8: (cell type enhanced, 2.6 nCPM)
- DCAF15: (cell type enhanced, 10.6 nCPM)
- DCAF7: (cell type enhanced, 66.6 nCPM)
- DDR1: (cell type enhanced, 51.8 nCPM)
- DECR2: (cell type enhanced, 4.0 nCPM)
- DEMA1: (cell type enhanced, 13.7 nCPM)
- DENND11: (cell type enhanced, 29.7 nCPM)
- DET1: (cell type enhanced, 24.4 nCPM)
- DHFR: (cell type enhanced, 244.2 nCPM)
- DHRS4L2: (cell type enhanced, 12.0 nCPM)
- DLG5 (discs large MAGUK scaffold protein 5): (cell type enhanced, 110.0 nCPM)
- DNAAF4: (cell type enhanced, 39.2 nCPM)
- DNAJA3: (cell type enhanced, 24.4 nCPM)
- DOC2B: (cell type enhanced, 16.6 nCPM)
- DTX2: (cell type enhanced, 53.3 nCPM)
- DUS4L: (cell type enhanced, 7.5 nCPM)
- DUSP16: (cell type enhanced, 143.0 nCPM)
- DYRK1B: (cell type enhanced, 6.4 nCPM)
- EBP: (cell type enhanced, 8.6 nCPM)
- EDARADD: (cell type enhanced, 143.4 nCPM)
- EEF2K: (cell type enhanced, 45.0 nCPM)
- EGLN1: (cell type enhanced, 53.4 nCPM)
- EIF4E3: (cell type enhanced, 19.3 nCPM)
- ENSG00000250349: (group enriched, 23.2 nCPM)
- ENSG00000251357: (cell type enhanced, 1.6 nCPM)
- ENSG00000254692: (group enriched, 16.6 nCPM)
- ENSG00000259066: (cell type enhanced, 3.1 nCPM)
- ENSG00000259371: (group enriched, 1.5 nCPM)
- ENSG00000261832: (cell type enhanced, 3.1 nCPM)
- ENSG00000268083: (cell type enhanced, 1.3 nCPM)
- ENSG00000273088: (cell type enhanced, 12.9 nCPM)
- ENSG00000281039: (cell type enhanced, 27.9 nCPM)
- ENSG00000283149: (cell type enhanced, 8.2 nCPM)
- ENSG00000283809: (cell type enhanced, 2.7 nCPM)
- ENSG00000285330: (cell type enhanced, 4.9 nCPM)
- ENTREP2: (cell type enhanced, 56.2 nCPM)
- ENTREP3: (cell type enhanced, 6.4 nCPM)
- EPHA1: (cell type enhanced, 9.3 nCPM)
- ERN2: (cell type enhanced, 65.3 nCPM)
- EVPLL: (cell type enhanced, 11.3 nCPM)
- EXOSC4: (cell type enhanced, 2.6 nCPM)
- FAM20C: (cell type enhanced, 41.9 nCPM)
- FAM220A: (cell type enhanced, 3.6 nCPM)
- FAM25C: (cell type enhanced, 1.1 nCPM)
- FAM50B (family with sequence similarity 50 member B): (cell type enhanced, 1.8 nCPM)
- FAM86B1: (cell type enhanced, 2.4 nCPM)
- FAT2: (cell type enhanced, 53.8 nCPM)
- FGF11: (cell type enhanced, 1.8 nCPM)
- FKBP2: (cell type enhanced, 30.5 nCPM)
- FOXO6: (cell type enhanced, 3.5 nCPM)
- FOXP1: (cell type enhanced, 624.8 nCPM)
- FRK: (cell type enhanced, 77.5 nCPM)
- FXYD3: (cell type enhanced, 80.6 nCPM)
- FXYD4: (group enriched, 131.1 nCPM)
- GATA3: (cell type enhanced, 328.3 nCPM)
- GCNT3: (cell type enhanced, 74.2 nCPM)
- GCOM1: (cell type enhanced, 8.2 nCPM)
- GDF7: (cell type enhanced, 11.3 nCPM)
- GGACT: (cell type enhanced, 39.4 nCPM)
- GLDC: (cell type enhanced, 104.1 nCPM)
- GLIS2: (cell type enhanced, 12.0 nCPM)
- GLS2: (group enriched, 4.7 nCPM)
- GOLGA6L4 (golgin A6 family like 4): (cell type enhanced, 3.1 nCPM)
- GOLGA6L9: (cell type enhanced, 6.0 nCPM)
- GOLGA8N: (cell type enhanced, 5.5 nCPM)
- GP6: (cell type enhanced, 12.8 nCPM)
- GPR39: (cell type enhanced, 113.3 nCPM)
- GPRASP1 (G protein-coupled receptor associated sorting protein 1): (cell type enhanced, 4.4 nCPM)
- GPRASP3: (cell type enhanced, 11.3 nCPM)
- GPS2: (cell type enhanced, 19.0 nCPM)
- GPSM3: (cell type enhanced, 5.1 nCPM)
- GRIP1: (cell type enhanced, 833.7 nCPM)
- GSDMC: (cell type enhanced, 6.0 nCPM)
- GSDMD: (cell type enhanced, 25.4 nCPM)
- GSTT2B: (cell type enhanced, 5.1 nCPM)
- GTF2H2: (cell type enhanced, 18.1 nCPM)
- GTF2H2C: (cell type enhanced, 22.1 nCPM)
- GTF2IRD2: (cell type enhanced, 34.3 nCPM)
- H2AC25: (cell type enhanced, 2.7 nCPM)
- HCAR1 (hydroxycarboxylic acid receptor 1): (cell type enhanced, 5.3 nCPM)
- HDAC8: (cell type enhanced, 169.6 nCPM)
- HECTD2: (cell type enhanced, 175.3 nCPM)
- HHAT: (cell type enhanced, 57.3 nCPM)
- HIGD1C: (cell type enhanced, 3.8 nCPM)
- HILPDA: (cell type enhanced, 10.6 nCPM)
- HLA-DOA: (cell type enhanced, 4.6 nCPM)
- HNF1B: (group enriched, 75.3 nCPM)
- HNRNPA1L2: (cell type enhanced, 1.1 nCPM)
- HOXB3: (cell type enhanced, 211.9 nCPM)
- HOXB6: (cell type enhanced, 2.6 nCPM)
- HOXD10: (cell type enhanced, 36.8 nCPM)
- HOXD11: (cell type enhanced, 3.6 nCPM)
- HOXD3: (cell type enhanced, 62.6 nCPM)
- HOXD9: (cell type enhanced, 15.1 nCPM)
- HRH1: (cell type enhanced, 147.9 nCPM)
- HS3ST6: (cell type enriched, 10.4 nCPM)
- HSF1: (cell type enhanced, 44.9 nCPM)
- IBTK (inhibitor of Bruton tyrosine kinase): (cell type enhanced, 82.1 nCPM)
- ID3: (cell type enhanced, 22.4 nCPM)
- IFITM10: (cell type enhanced, 3.6 nCPM)
- IFNE (interferon epsilon): (cell type enhanced, 2.6 nCPM)
- IFNGR2: (cell type enhanced, 81.7 nCPM)
- IKZF2: (cell type enhanced, 387.9 nCPM)
- IL17RC: (cell type enhanced, 7.3 nCPM)
- IL1RAPL2: (cell type enhanced, 425.7 nCPM)
- INO80D: (cell type enhanced, 73.9 nCPM)
- INTS3: (cell type enhanced, 40.9 nCPM)
- IQANK1: (cell type enhanced, 39.9 nCPM)
- IRF6: (cell type enhanced, 39.6 nCPM)
- ITCH: (cell type enhanced, 207.9 nCPM)
- ITGA3: (cell type enhanced, 210.3 nCPM)
- ITGB6: (cell type enhanced, 465.8 nCPM)
- ITPK1 (inositol-tetrakisphosphate 1-kinase): (cell type enhanced, 56.5 nCPM)
- KANSL1: (cell type enhanced, 449.6 nCPM)
- KAT6B: (cell type enhanced, 149.4 nCPM)
- KBTBD4 (kelch repeat and BTB domain containing 4): (cell type enhanced, 4.0 nCPM)
- KCP: (cell type enhanced, 101.0 nCPM)
- KCTD11: (cell type enhanced, 5.3 nCPM)
- KIF26B: (cell type enhanced, 212.1 nCPM)
- KITLG: (cell type enhanced, 249.5 nCPM)
- KLF13: (cell type enhanced, 45.8 nCPM)
- KLHDC7A: (cell type enhanced, 7.3 nCPM)
- KLHDC7B: (cell type enhanced, 2.7 nCPM)
- KLLN: (cell type enhanced, 1.1 nCPM)
- KRIT1: (group enriched, 60.7 nCPM)
- KRTAP5-10: (cell type enhanced, 2.0 nCPM)
- KRTAP5-11: (cell type enhanced, 2.6 nCPM)
- KYAT1: (cell type enhanced, 24.6 nCPM)
- L3MBTL1: (cell type enhanced, 17.5 nCPM)
- LAT: (cell type enhanced, 4.7 nCPM)
- LDAF1: (cell type enhanced, 31.2 nCPM)
- LENG9: (cell type enhanced, 4.0 nCPM)
- LINC02210-CRHR1: (group enriched, 20.8 nCPM)
- LINGO1: (cell type enhanced, 302.6 nCPM)
- LIPC: (cell type enhanced, 88.5 nCPM)
- LRCH4: (cell type enhanced, 12.0 nCPM)
- LRP11 (LDL receptor related protein 11): (cell type enhanced, 48.9 nCPM)
- LRP4: (cell type enhanced, 111.1 nCPM)
- LRRC37A2: (cell type enhanced, 36.7 nCPM)
- LRRC37A3: (cell type enhanced, 142.8 nCPM)
- LRRC57: (cell type enhanced, 10.2 nCPM)
- LRRC61: (cell type enhanced, 9.1 nCPM)
- LRRD1: (cell type enhanced, 1.1 nCPM)
- LTB (lymphotoxin beta): (cell type enhanced, 5.5 nCPM)
- LTB4R: (cell type enhanced, 6.7 nCPM)
- LY6E: (cell type enhanced, 21.2 nCPM)
- LYPD6: (cell type enhanced, 51.1 nCPM)
- LYPD6B: (cell type enhanced, 369.0 nCPM)
- MAD1L1: (cell type enhanced, 62.6 nCPM)
- MAMDC2: (cell type enhanced, 91.2 nCPM)
- MAML1 (mastermind like transcriptional coactivator 1): (cell type enhanced, 20.8 nCPM)
- MANSC1: (cell type enhanced, 16.6 nCPM)
- MARF1: (cell type enhanced, 37.8 nCPM)
- MARVELD2: (cell type enhanced, 26.1 nCPM)
- MAZ: (cell type enhanced, 12.9 nCPM)
- MBOAT7: (cell type enhanced, 62.4 nCPM)
- MC1R: (cell type enhanced, 2.9 nCPM)
- MCM8: (cell type enhanced, 8.8 nCPM)
- MCRIP1: (cell type enhanced, 18.1 nCPM)
- MECOM: (cell type enhanced, 2325.0 nCPM)
- MED18: (cell type enhanced, 2.2 nCPM)
- MED20: (cell type enhanced, 2.7 nCPM)
- MED22 (mediator complex subunit 22): (cell type enhanced, 4.6 nCPM)
- MESP2: (cell type enhanced, 4.9 nCPM)
- METRNL: (cell type enhanced, 15.7 nCPM)
- METTL9 (methyltransferase 9, His-X-His N1(pi)-histidine): (cell type enhanced, 48.7 nCPM)
- MFHAS1: (cell type enhanced, 130.2 nCPM)
- MGAT4B: (cell type enhanced, 20.4 nCPM)
- MICB: (cell type enhanced, 1.6 nCPM)
- MIEF2: (cell type enhanced, 4.0 nCPM)
- MLLT6: (cell type enhanced, 68.6 nCPM)
- MMP11: (cell type enhanced, 1.1 nCPM)
- MMP28: (cell type enhanced, 78.6 nCPM)
- MOCOS: (cell type enhanced, 53.1 nCPM)
- MOSMO: (cell type enhanced, 64.4 nCPM)
- MRM1: (cell type enhanced, 4.6 nCPM)
- MRM2: (cell type enhanced, 9.7 nCPM)
- MRNIP (MRN complex interacting protein): (cell type enhanced, 23.9 nCPM)
- MROH6: (cell type enhanced, 7.8 nCPM)
- MRPL45: (cell type enhanced, 21.3 nCPM)
- MRPS12: (cell type enhanced, 9.5 nCPM)
- MRPS18B: (cell type enhanced, 18.4 nCPM)
- MRPS6: (cell type enhanced, 132.4 nCPM)
- MSH4 (mutS homolog 4): (cell type enhanced, 19.9 nCPM)
- MTARC1: (cell type enhanced, 7.7 nCPM)
- MTMR10: (cell type enhanced, 62.6 nCPM)
- MTMR9: (cell type enhanced, 32.3 nCPM)
- MUC4 (mucin 4, cell surface associated): (cell type enhanced, 42.3 nCPM)
- MUTYH: (cell type enhanced, 6.7 nCPM)
- MXRA5: (cell type enhanced, 52.2 nCPM)
- MYO19: (cell type enhanced, 30.6 nCPM)
- MYO3B (myosin IIIB): (cell type enhanced, 436.1 nCPM)
- NAGLU: (group enriched, 14.4 nCPM)
- NAIP: (cell type enhanced, 69.7 nCPM)
- NANOG: (cell type enhanced, 1.5 nCPM)
- NAPEPLD: (cell type enhanced, 60.4 nCPM)
- NBPF19: (cell type enhanced, 25.9 nCPM)
- NDE1: (cell type enhanced, 23.7 nCPM)
- NECAP1: (cell type enhanced, 9.3 nCPM)
- NEIL2: (cell type enhanced, 5.7 nCPM)
- NEU1: (cell type enhanced, 15.3 nCPM)
- NFKBIL1: (cell type enhanced, 6.6 nCPM)
- NIPA1: (cell type enhanced, 23.3 nCPM)
- NIPA2: (cell type enhanced, 34.7 nCPM)
- NIPAL1: (cell type enhanced, 102.9 nCPM)
- NLRP10: (cell type enhanced, 1.3 nCPM)
- NLRP2: (cell type enhanced, 8.8 nCPM)
- NLRP7 (NLR family pyrin domain containing 7): (cell type enhanced, 1.6 nCPM)
- NOTCH4: (group enriched, 5.1 nCPM)
- NOX5 (NADPH oxidase 5): (cell type enhanced, 2.9 nCPM)
- NPAP1: (cell type enhanced, 3.5 nCPM)
- NPIPA5: (cell type enhanced, 2.2 nCPM)
- NPIPA8: (cell type enhanced, 2.9 nCPM)
- NPIPB12 (nuclear pore complex interacting protein family member B12): (group enriched, 2.2 nCPM)
- NPIPB13: (cell type enhanced, 13.7 nCPM)
- NPIPB3: (cell type enhanced, 4.7 nCPM)
- NPIPB5: (group enriched, 50.5 nCPM)
- NRL: (cell type enhanced, 8.6 nCPM)
- NSF: (cell type enhanced, 151.0 nCPM)
- NTN4: (cell type enhanced, 490.2 nCPM)
- NUP160: (cell type enhanced, 60.2 nCPM)
- OCLN: (cell type enhanced, 80.2 nCPM)
- OR13A1: (cell type enhanced, 1.6 nCPM)
- OR52I1: (cell type enhanced, 1.1 nCPM)
- OR6C2 (olfactory receptor family 6 subfamily C member 2): (cell type enhanced, 2.0 nCPM)
- ORAI1: (cell type enhanced, 4.2 nCPM)
- ORAI3: (cell type enhanced, 6.7 nCPM)
- OTUD1: (cell type enhanced, 5.3 nCPM)
- PADI1: (cell type enhanced, 11.1 nCPM)
- PADI3: (group enriched, 17.3 nCPM)
- PALM3: (group enriched, 17.7 nCPM)
- PAOX: (group enriched, 7.5 nCPM)
- PARN (poly(A)-specific ribonuclease): (cell type enhanced, 87.2 nCPM)
- PAX2: (cell type enhanced, 181.5 nCPM)
- PAX8: (cell type enhanced, 724.0 nCPM)
- PBX2: (cell type enhanced, 14.8 nCPM)
- PCGF2: (cell type enhanced, 17.0 nCPM)
- PCK2: (cell type enhanced, 8.0 nCPM)
- PDCD6: (cell type enhanced, 28.8 nCPM)
- PDXDC1: (cell type enhanced, 184.6 nCPM)
- PEX26: (cell type enhanced, 19.3 nCPM)
- PFDN5: (cell type enhanced, 62.2 nCPM)
- PGGHG: (cell type enhanced, 71.7 nCPM)
- PIGW: (cell type enhanced, 2.2 nCPM)
- PILRB: (cell type enhanced, 35.7 nCPM)
- PIP4K2B: (cell type enhanced, 19.9 nCPM)
- PKHD1: (cell type enhanced, 1061.1 nCPM)
- PLCH2: (cell type enhanced, 20.8 nCPM)
- PLEKHM1: (cell type enhanced, 44.0 nCPM)
- PLGLB1: (cell type enhanced, 8.8 nCPM)
- PODNL1: (cell type enhanced, 1.6 nCPM)
- POLA2: (cell type enhanced, 11.7 nCPM)
- POLN: (cell type enhanced, 16.4 nCPM)
- POLR2A: (cell type enhanced, 62.0 nCPM)
- POLR3E: (cell type enhanced, 21.5 nCPM)
- POU3F3 (POU class 3 homeobox 3): (cell type enhanced, 15.9 nCPM)
- POU5F1: (cell type enhanced, 56.4 nCPM)
- PPARG: (cell type enhanced, 818.5 nCPM)
- PPM1B: (cell type enhanced, 87.5 nCPM)
- PPP1R3B: (cell type enhanced, 18.4 nCPM)
- PPP2R3B: (cell type enhanced, 12.9 nCPM)
- PRAG1: (cell type enhanced, 32.5 nCPM)
- PRKAG1: (cell type enhanced, 23.9 nCPM)
- PROM2: (cell type enhanced, 86.6 nCPM)
- PRR3: (cell type enhanced, 11.1 nCPM)
- PRSS22: (cell type enhanced, 24.1 nCPM)
- PRXL2B: (cell type enhanced, 9.3 nCPM)
- PTEN: (cell type enhanced, 211.0 nCPM)
- PTGR1: (cell type enhanced, 835.7 nCPM)
- PTP4A1: (cell type enhanced, 30.5 nCPM)
- PTP4A3: (cell type enhanced, 4.9 nCPM)
- PTPA: (cell type enhanced, 25.7 nCPM)
- PTPRK: (cell type enhanced, 531.1 nCPM)
- PTPRU: (cell type enhanced, 52.3 nCPM)
- PYCR3 (pyrroline-5-carboxylate reductase 3): (cell type enhanced, 2.6 nCPM)
- PYURF: (group enriched, 10.0 nCPM)
- QRICH1: (cell type enhanced, 48.0 nCPM)
- RAB13: (cell type enhanced, 25.7 nCPM)
- RAB3D: (cell type enhanced, 24.3 nCPM)
- RAET1E: (cell type enhanced, 3.8 nCPM)
- RAI1: (cell type enhanced, 174.7 nCPM)
- RAPGEF3: (cell type enhanced, 48.9 nCPM)
- RAPGEFL1: (cell type enhanced, 104.0 nCPM)
- RASAL1: (cell type enhanced, 49.1 nCPM)
- RASSF7: (cell type enhanced, 36.8 nCPM)
- RBAK-RBAKDN: (group enriched, 39.4 nCPM)
- RBFOX2: (cell type enhanced, 314.8 nCPM)
- RBSN: (cell type enhanced, 15.5 nCPM)
- RCC2: (cell type enhanced, 25.7 nCPM)
- RDH13: (group enriched, 46.9 nCPM)
- RFX1: (cell type enhanced, 25.7 nCPM)
- RGL2: (cell type enhanced, 34.3 nCPM)
- RGL3: (cell type enhanced, 109.1 nCPM)
- RHEX: (cell type enhanced, 637.1 nCPM)
- RHOA: (cell type enhanced, 95.2 nCPM)
- RIGI: (cell type enhanced, 36.3 nCPM)
- RNASE10: (cell type enhanced, 8.6 nCPM)
- RNASEH1: (cell type enhanced, 2.6 nCPM)
- RNF125: (cell type enhanced, 18.8 nCPM)
- RNF187: (cell type enhanced, 12.8 nCPM)
- RNF229: (cell type enhanced, 8.2 nCPM)
- RNF39: (cell type enhanced, 2.7 nCPM)
- RNF43: (cell type enhanced, 54.9 nCPM)
- RNF5: (cell type enhanced, 8.8 nCPM)
- RNF7: (cell type enhanced, 21.0 nCPM)
- RPH3AL (rabphilin 3A like (without C2 domains)): (cell type enhanced, 90.5 nCPM)
- RPRM: (cell type enhanced, 2.2 nCPM)
- RPS6KA1: (cell type enhanced, 17.9 nCPM)
- RRN3: (cell type enhanced, 19.1 nCPM)
- RYBP: (cell type enhanced, 104.9 nCPM)
- SACK1H: (group enriched, 21.7 nCPM)
- SAMD1: (cell type enhanced, 10.9 nCPM)
- SBNO2: (cell type enhanced, 52.2 nCPM)
- SCAND3: (cell type enhanced, 2.6 nCPM)
- SCARF1: (cell type enhanced, 7.7 nCPM)
- SCN11A: (cell type enhanced, 169.8 nCPM)
- SCN2A (sodium voltage-gated channel alpha subunit 2): (cell type enhanced, 237.1 nCPM)
- SCRIB: (cell type enhanced, 18.6 nCPM)
- SDHA: (cell type enhanced, 34.5 nCPM)
- SEMA3F: (cell type enhanced, 70.6 nCPM)
- SEMA7A: (cell type enhanced, 4.6 nCPM)
- SEMG2: (cell type enhanced, 1.1 nCPM)
- SERTAD4 (SERTA domain containing 4): (cell type enhanced, 4.9 nCPM)
- SESN2: (cell type enhanced, 10.8 nCPM)
- SGPL1: (cell type enhanced, 123.1 nCPM)
- SGPP1: (cell type enhanced, 65.5 nCPM)
- SHH: (cell type enhanced, 25.7 nCPM)
- SHROOM1: (cell type enhanced, 74.4 nCPM)
- SIK1: (cell type enhanced, 8.2 nCPM)
- SIM1: (cell type enhanced, 68.4 nCPM)
- SLC12A7: (cell type enhanced, 24.3 nCPM)
- SLC14A1 (solute carrier family 14 member 1 (Kidd blood group)): (cell type enhanced, 168.2 nCPM)
- SLC16A5: (cell type enhanced, 113.8 nCPM)
- SLC25A26: (cell type enhanced, 54.9 nCPM)
- SLC2A6: (cell type enhanced, 6.6 nCPM)
- SLC37A4: (cell type enhanced, 4.4 nCPM)
- SLC44A4: (cell type enhanced, 53.4 nCPM)
- SLC4A11: (cell type enhanced, 64.2 nCPM)
- SLC52A2: (cell type enhanced, 9.1 nCPM)
- SLC6A12: (cell type enhanced, 19.1 nCPM)
- SLC9A2: (cell type enhanced, 67.3 nCPM)
- SLC9A4: (cell type enhanced, 26.6 nCPM)
- SLC9C1: (cell type enhanced, 67.1 nCPM)
- SMARCC2 (SWI/SNF related BAF chromatin remodeling complex subunit C2): (cell type enhanced, 58.9 nCPM)
- SMCR8: (cell type enhanced, 3.8 nCPM)
- SMIM35: (cell type enhanced, 15.3 nCPM)
- SNX14: (cell type enhanced, 78.1 nCPM)
- SNX31: (cell type enhanced, 195.3 nCPM)
- SOCS5: (group enriched, 28.6 nCPM)
- SOX7: (cell type enhanced, 1.5 nCPM)
- SPICE1: (cell type enhanced, 41.0 nCPM)
- SPIRE2: (cell type enhanced, 102.1 nCPM)
- SPNS1: (cell type enhanced, 11.7 nCPM)
- SPOUT1: (cell type enhanced, 9.3 nCPM)
- SPTSSB: (cell type enhanced, 48.0 nCPM)
- SRD5A3: (cell type enhanced, 14.4 nCPM)
- SRSF1: (cell type enhanced, 5.1 nCPM)
- SSTR2: (cell type enhanced, 5.3 nCPM)
- STING1: (cell type enhanced, 10.6 nCPM)
- STN1: (cell type enhanced, 53.3 nCPM)
- STRA6: (group enriched, 29.2 nCPM)
- STYK1: (cell type enhanced, 45.4 nCPM)
- SURF4: (cell type enhanced, 30.1 nCPM)
- SURF6: (cell type enhanced, 13.3 nCPM)
- SYNCRIP: (cell type enhanced, 41.8 nCPM)
- SYNJ2BP-COX16: (cell type enhanced, 1.6 nCPM)
- SYT12: (cell type enhanced, 13.9 nCPM)
- SYT8: (cell type enhanced, 71.5 nCPM)
- SYTL2: (cell type enhanced, 427.9 nCPM)
- TAF15: (cell type enhanced, 166.1 nCPM)
- TAP1: (cell type enhanced, 9.8 nCPM)
- TAPBP: (cell type enhanced, 87.0 nCPM)
- TBC1D2: (cell type enhanced, 112.5 nCPM)
- TBC1D30: (cell type enhanced, 27.4 nCPM)
- TBC1D3L: (cell type enhanced, 1.3 nCPM)
- TBC1D9B: (cell type enhanced, 28.8 nCPM)
- TBX2 (T-box transcription factor 2): (cell type enhanced, 84.8 nCPM)
- TBX6: (cell type enhanced, 9.5 nCPM)
- TC2N: (cell type enhanced, 111.4 nCPM)
- TCAF1: (cell type enhanced, 34.1 nCPM)
- TCAF2: (cell type enhanced, 25.2 nCPM)
- TCF19: (cell type enhanced, 5.3 nCPM)
- TEN1: (cell type enhanced, 7.7 nCPM)
- TESK2: (cell type enhanced, 73.7 nCPM)
- THOC3: (cell type enhanced, 111.6 nCPM)
- TIGAR: (group enriched, 25.0 nCPM)
- TIGD5: (cell type enhanced, 2.9 nCPM)
- TIMM22: (cell type enhanced, 8.4 nCPM)
- TIMM23B (translocase of inner mitochondrial membrane 23 homolog B): (cell type enhanced, 77.5 nCPM)
- TLCD2 (TLC domain containing 2): (cell type enhanced, 10.9 nCPM)
- TMC4: (cell type enhanced, 66.8 nCPM)
- TMC7: (cell type enhanced, 92.1 nCPM)
- TMEM102: (cell type enhanced, 3.3 nCPM)
- TMEM217: (cell type enhanced, 6.9 nCPM)
- TMEM238L: (group enriched, 20.1 nCPM)
- TMEM51: (cell type enhanced, 192.6 nCPM)
- TMPRSS4: (cell type enhanced, 333.6 nCPM)
- TMT1A: (cell type enhanced, 76.6 nCPM)
- TNFRSF14: (cell type enhanced, 31.7 nCPM)
- TNFRSF21: (cell type enhanced, 358.7 nCPM)
- TNK1: (cell type enhanced, 3.1 nCPM)
- TNXB: (cell type enhanced, 5.1 nCPM)
- TONSL: (cell type enhanced, 3.3 nCPM)
- TOP3A: (cell type enhanced, 14.2 nCPM)
- TOPORS: (cell type enhanced, 15.9 nCPM)
- TP63: (cell type enhanced, 344.5 nCPM)
- TPBG: (cell type enhanced, 32.8 nCPM)
- TPD52L2: (cell type enhanced, 27.5 nCPM)
- TPTEP2-CSNK1E (TPTEP2-CSNK1E readthrough): (cell type enhanced, 69.1 nCPM)
- TRABD2B: (cell type enhanced, 132.0 nCPM)
- TRIM2: (cell type enhanced, 170.0 nCPM)
- TRIM26: (cell type enhanced, 50.2 nCPM)
- TRIM27: (cell type enhanced, 29.2 nCPM)
- TRIM31: (cell type enhanced, 14.0 nCPM)
- TRIM73: (cell type enhanced, 13.5 nCPM)
- TRPV6: (cell type enhanced, 19.7 nCPM)
- TSEN34: (cell type enhanced, 6.6 nCPM)
- TUBB: (cell type enhanced, 33.2 nCPM)
- TWIST2: (cell type enhanced, 2.6 nCPM)
- UGT1A8: (group enriched, 5.7 nCPM)
- UGT2B7: (cell type enhanced, 255.7 nCPM)
- UMAD1: (group enriched, 215.0 nCPM)
- UPK1A: (cell type enhanced, 68.8 nCPM)
- UPK3B: (group enriched, 13.9 nCPM)
- USP49 (ubiquitin specific peptidase 49): (cell type enhanced, 30.6 nCPM)
- UTP14C: (group enriched, 6.9 nCPM)
- VARS2: (cell type enhanced, 6.0 nCPM)
- VASN: (cell type enhanced, 8.6 nCPM)
- VPS53: (cell type enhanced, 138.4 nCPM)
- VWA5B1: (cell type enhanced, 63.7 nCPM)
- VWA7 (von Willebrand factor A domain containing 7): (cell type enhanced, 1.5 nCPM)
- WASHC1: (cell type enhanced, 85.0 nCPM)
- WDFY1: (cell type enhanced, 46.5 nCPM)
- WDR27: (group enriched, 60.9 nCPM)
- WHR1: (cell type enhanced, 11.5 nCPM)
- WNT5A: (cell type enhanced, 117.8 nCPM)
- WNT7B: (cell type enhanced, 39.6 nCPM)
- XKR6: (cell type enhanced, 227.2 nCPM)
- XKR9: (cell type enhanced, 13.7 nCPM)
- XNDC1N: (cell type enhanced, 52.0 nCPM)
- ZBTB22: (cell type enhanced, 4.2 nCPM)
- ZBTB4: (cell type enhanced, 40.9 nCPM)
- ZBTB7C: (cell type enhanced, 358.2 nCPM)
- ZC3H11B: (group enriched, 3.8 nCPM)
- ZFTRAF1: (cell type enhanced, 26.1 nCPM)
- ZNF100: (cell type enhanced, 33.7 nCPM)
- ZNF251: (cell type enhanced, 53.3 nCPM)
- ZNF311 (zinc finger protein 311): (cell type enhanced, 3.6 nCPM)
- ZNF365 (zinc finger protein 365): (cell type enhanced, 19.9 nCPM)
- ZNF436: (cell type enhanced, 5.3 nCPM)
- ZNF486: (cell type enhanced, 101.6 nCPM)
- ZNF502: (cell type enhanced, 6.6 nCPM)
- ZNF512: (group enriched, 44.5 nCPM)
- ZNF619: (cell type enhanced, 1.8 nCPM)
- ZNF623 (zinc finger protein 623): (cell type enhanced, 11.1 nCPM)
- ZNF66: (cell type enhanced, 44.1 nCPM)
- ZNF707: (cell type enhanced, 6.2 nCPM)
- ZNF71: (cell type enhanced, 3.5 nCPM)
- ZNF727: (group enriched, 12.8 nCPM)
- ZNF780B: (cell type enhanced, 57.4 nCPM)
- ZNF836: (cell type enhanced, 8.8 nCPM)
- ZNF844: (cell type enhanced, 15.1 nCPM)
- ZNF85: (cell type enhanced, 8.2 nCPM)
- ZNF90: (cell type enhanced, 76.2 nCPM)
- ZNHIT3: (cell type enhanced, 8.4 nCPM)
- ZPLD1: (cell type enhanced, 78.2 nCPM)
- ZSCAN4 (zinc finger and SCAN domain containing 4): (cell type enhanced, 1.8 nCPM)
- ZSWIM4: (cell type enhanced, 32.3 nCPM)
- ZYX: (cell type enhanced, 14.0 nCPM)
